Organism: Danio rerio
Source: Gene Ontology annotations
Aspect: molecular function
Evidence codes: IBA biological aspect of ancestor

Genes annotated directly: enables, IBA (6):
- ch25hl1.1 (cholesterol 25-hydroxylase like 1, tandem duplicate 1)
- ch25hl1.2 (cholesterol 25-hydroxylase like 1, tandem duplicate 2)
- cyp2u1 (cytochrome P450 family 2 subfamily U member 1)
- cyp39a1 (cytochrome P450 family 39 subfamily A member 1)
- cyp7a1 (cytochrome P450 family 7 subfamily A member 1)
- cyp7a1b (cytochrome P450, family 7, subfamily A, polypeptide 1b)

Further genes annotated to more specific terms (12):
ch25h, cyp11a1.2, cyp11c1, cyp17a1, cyp1c2, cyp21a2, cyp27a1.1, cyp27a1.4, cyp27a2, cyp27a3, cyp2r1, cyp8b1.3

GO term: steroid hydroxylase activity
Catalysis of the formation of a hydroxyl group on a steroid by incorporation of oxygen from O2.
Identifier: GO:0008395
Synonyms: steroid monooxygenase activity
Parent terms: is a monooxygenase activity
Child terms with annotated genes: cholesterol 25-hydroxylase activity (1); steroid 11-beta-monooxygenase activity (1); steroid 17-alpha-monooxygenase activity (1); steroid 21-monooxygenase activity (1); cholesterol monooxygenase (side-chain-cleaving) activity (1); steroid 7-alpha-hydroxylase activity (2); sterol 12-alpha-hydroxylase activity (1); vitamin D 25-hydroxylase activity (5); cholesterol 26-hydroxylase activity (4); testosterone 6-beta-hydroxylase activity (1)
